# nephron tubule development

Organism: Homo sapiens
Source: Harmonizome dataset GO Biological Process Annotations 2015
Set type: biological process

The progression of a nephron tubule over time, from its initial formation to the mature structure. A nephron tubule is an epithelial tube that is part of the nephron, the functional part of the kidney. (Gene Ontology, GO_0072080)

Genes (18):
- ACAT1 (acetyl-CoA acetyltransferase 1)
- AQP1 (aquaporin 1 (Colton blood group))
- AQP11 (aquaporin 11)
- CALB1 (calbindin 1)
- DLL1 (delta like canonical Notch ligand 1)
- HEYL (hes related family bHLH transcription factor with YRPW motif like)
- HNF1B (HNF1 homeobox B)
- JAG1 (jagged canonical Notch ligand 1)
- NOTCH1 (notch receptor 1)
- OSR1 (odd-skipped related transcription factor 1)
- PAX2 (paired box 2)
- PAX8 (paired box 8)
- PKD1 (polycystin 1, transient receptor potential channel interacting)
- PKD2 (polycystin 2, transient receptor potential cation channel)
- POU3F3 (POU class 3 homeobox 3)
- TFAP2B (transcription factor AP-2 beta)
- UMOD (uromodulin)
- WNT7B (Wnt family member 7B)

Link: http://amigo.geneontology.org/amigo/term/GO:0072080
